# ABprapappppa

Organism: Caenorhabditis elegans
Source: WormBase anatomy annotations

embryonic cell

Genes expressed here (4):
- hcp-3 (Histone H3-like centromeric protein hcp-3): uncertain, WBPaper00005281
- ten-1 (EGF-like domain-containing protein;Teneurin-1;Tox-GHH domain-containing protein): WBPaper00025239
- egl-18 (Putative transcription factor egl-18): WBPaper00004833
- elt-6 (Transcription factor elt-6): WBPaper00004833

Identifier: WBbt:0006713
Parent terms: is a embryonic cell
